positive regulation of calcium ion transport into cytosol
Homo sapiens, Harmonizome dataset GO Biological Process Annotations

Any process that increases the rate of the directed movement of calcium ions into the cytosol of a cell. The cytosol is that part of the cytoplasm that does not contain membranous or particulate subcellular components. (Gene Ontology, GO_0010524)

Link: http://amigo.geneontology.org/amigo/term/GO:0010524
Set type: biological process
Association: gene-biological process associations from curated gene annotations
Measurement: association by literature curation

Genes (37):
PDPK1, NPSR1, TRPC3, CXCL10, P2RX2, BAX, CAV1, CD19, OGA, IL13, P2RX7, F2RL3, BDKRB1, SRI, CXCL9, TRPC1, PLCG1, THY1, GPER1, ABL1, CEMIP, F2R, SNCA, CAPN3, P2RX4,
P2RX5, AKAP6, PLA2G1B, BAK1, LACRT, EDNRA, ADCYAP1R1, P2RX3, F2, DRD1, CXCL11, XCL1
